# Trichilemmal cyst

Organism: Homo sapiens
Source: DisGeNET, all sources
Class: Disease or Syndrome

Score below 0.1, mostly text-mined (8):
CASP3, CTNNB1, LMNA, MLH1, PLCD1, SDC1, CASP14, BPIFC

UMLS: C2266788
